PMC10361959-41419 2023 5985 MOESM1 ESM.pdf-1625-ZBTB11-AS1 ZBTB11
Homo sapiens, Enrichr library Rummagene transcription factors

Study: PMC10361959
Set type: gene sets mined from supplementary tables of open-access papers
Resource: https://rummagene.com/

Genes (22):
KRT19, FOXD1, ADCK1, MB, CCDC69, HSD17B6, CYB5D2, DENND6B, MALL, SERPINF2, CHMP6, ADRB2, PTMS, H2BC13, FRS3, TGFBI, RBKS, TMCC3, ANGPTL2, DNAH5, GLIS2, HSH2D
